spinocerebellar ataxia 13
Xenopus tropicalis, Alliance of Genome Resources disease annotations

An autosomal dominant cerebellar ataxia that is characterized by developmental delay, ataxia, myoclinic jerks, dysarthria, dysphagia and seizure, and has material basis in mutation in the KCNC3 gene.

Identifier: DOID:0050963
Synonyms: autosomal dominant cerebellar ataxia with mental retardation; KCNC3-related condition; SCA13; spinocerebellar ataxia type 13
Parent terms: is a autosomal dominant cerebellar ataxia
Evidence codes: IEA electronic annotation

Associated genes (1):
- LOC100497714 (potassium voltage-gated channel subfamily C member 1): implicated via orthology, IEA based on KCNC3 (Hsa)
